# FOXE1

Organism: Homo sapiens
Source: Harmonizome dataset JASPAR Predicted Human Transcription Factor Targets 2025
Set type: transcription factor
Association: target gene-transcription factor associations predicted using known transcription factor binding site motifs
Measurement: association by computational motif search

forkhead box E1. This intronless gene belongs to the forkhead family of transcription factors, which is characterized by a distinct forkhead domain. This gene functions as a thyroid transcription factor which likely plays a crucial role in thyroid morphogenesis. Mutations in this gene are associated with congenital hypothyroidism and cleft palate with thyroid dysgenesis. The map localization of this gene suggests it may also be a candidate gene for squamous cell epithelioma and hereditary sensory neuropathy type I. [provided by RefSeq, Jul 2008] (NCBI Entrez Gene Database, 2304)

Genes (2500):
H4C15, ZNF430, IL3RA, ZDHHC4, TMSB4Y, CARNS1, TTLL13, GPATCH1, TPSB2, DDB2, RORA, WDR70, CCT5, ATPSCKMT, ATIC, MAVS, MAFF, KCNRG, HLA-F, ZNF880, SH3KBP1, MYBL2, ADAD1, SPINT2, UGT2B4,
GNB5, MIIP, SPDYE8, NAPEPLD, DPEP2NB, SYT12, PF4, F12, LPO, EBF1, EI24, PSMD4, ZNF487, NIBAN2, H3C7, ATP6V0A1, SERPINE1, KHDC1L, GNG14, TIAM2, SPMAP1, KLHL12, NT5M, CDKL4, OGFOD2,
CDKL2, MTHFD2, SMARCAL1, ZNF843, TUBGCP4, RAB3GAP1, MMP12, CNKSR2, PDHX, CTHRC1, NIPSNAP2, PPCDC, STIP1, VWC2, CALR3, ZC3H6, IL9R, COX6A1, NKX2-5, H2AC11, TRIM59, SERPINB6, RSPH14, VAMP7, IFNAR2,
TAF7L, DHRS7, ANKLE1, FAM170A, SSX2B, SCNN1B, NOP58, CDK11A, ATG101, DDX27, EFR3B, AVEN, H2BC4, KRTAP10-11, PTHLH, TICRR, HROB, PAGR1, POLR3K, SETDB2, NHERF4, GPR32, SIN3B, ANTKMT, CRLF2,
DCAF1, OR4X2, FKBPL, CD160, SPDYE18, RRAD, GTF2IRD2B, RMND5B, PGAP6, ERICH5, SELENOI, HOOK2, CHRM5, ZDHHC17, TAAR5, PDE1B, GAS2L3, TRIM43B, OR4N2, TM6SF1, RFTN2, TIPE2, TNFAIP8L2-SCNM1, MED21, CTSB,
ARHGAP11B, CDC42EP1, HAUS1, ATP5F1A, IFNK, CABS1, STAP2, MED28, PRKCG, OSCP1, UHMK1, PCBD2, COX6B1, SENP7, LONP2, MRPL53, AP2M1, CRCP, LCN12, NOP10, TRIM64, IGFLR1, PPP1R15A, ABHD17C, OR52N4,
DNAJB6, ATG13, TMEM63B, KCNJ6, FANCG, NUTM1, TMEM94, CD52, EFHD1, KCNH5, ALG5, PADI3, DEFB107A, UQCRC1, SMG8, CTRC, LRRC37A3, PGAP1, SMIM31, DAZAP2, FMR1NB, ZSCAN12, ZBTB5, RAB10, HAPLN2,
SCN1A, CCN4, UVSSA, KPNA6, NXF2, SCN1B, RB1CC1, HNRNPAB, ANTXR2, CFAP300, FBXO16, MLST8, MED23, TMSB10, OTUB1, MCTS1, PDIA3, S100PBP, SURF6, BCAP29, FZD9, MTO1, CGAS, ZSWIM4, PAFAH1B1,
KAT5, KIF18B, SPCS1, NOL6, OCM, FUT3, SLC7A8, MRPL42, UBE2T, ZNF544, FXYD4, LOC102724560, GNAT1, TRAPPC8, TJP3, LRTOMT, LRRC51, RPA4, COX7B2, MUC20, ZNF43, ENPP3, OR4D11, CDH19, ACSM6,
TRIM15, METTL23, G3BP2, ORAI1, TMED2, SERPINE3, SULT1C4, PPIAL4A, HAS2, OR2M2, GCDH, ZNF57, ACOT1, FLII, LAPTM4B, BCL11A, SBK3, TRAF4, LTA4H, LYPD4, DMRTC2, SUN3, GSDMB, GARIN1A, MARCHF2,
GLMN, ZNF444, PPIAL4E, REPIN1, YY2, NMI, CDC42, CEACAM18, MEIOB, CRYGS, HHLA2, SPINK6, FNDC3B, ZNF365, SLCO1B3, CBFB, CRAMP1, RAB11FIP1, EFNA5, REC8, SORBS3, PCMT1, LURAP1, SPRR2E, DPH1,
NLRP9, KXD1, MCCD1, PPP5C, DHODH, BMPR1B, SLCO1B1, STAC3, ADAM20, FMN1, SUGP1, COQ5, CNOT8, WSB1, TYRO3, AIFM2, GMEB1, FURIN, WFDC11, CPM, CRIPTO3, ZNF687, OR5AC2, PIK3C3, PAPPA,
RNASE6, BAX, APOL5, SPMIP11, PARP9, SLK, SOWAHA, THOP1, MORC1, CTSK, EXD2, GRID2IP, IFT140, DPPA3, TTC24, GNG10, CD83, FOXJ2, SRGN, TEX19, OBP2A, SHBG, RBCK1, KLHL7, MYH3,
MTMR3, DCPS, STK39, GSTP1, ZNF669, SLC39A8, PDK2, WDTC1, TLCD2, IL17RE, CDY2A, LIPC, OR1L8, TTC1, CD163L1, BABAM1, OPN1MW3, PYY, SPINT1, SLC35G6, CDR2, PRDM9, FRRS1, ATAD1, JPT1,
ALDH3A2, AP5S1, MOGAT1, MRFAP1, BCKDK, PLAU, PRDX1, FOXD4L1, SFI1, TSPO, NACA, C3AR1, JCAD, CDC73, CHID1, LRRFIP2, AP1M2, CLCA4, BUB1B-PAK6, AASDH, TMOD1, SIRT4, TMA16, RMND1, PRRT1B,
NOL10, FDPS, RHOXF2, SEMA4F, COLGALT1, HDAC1, LRRTM1, IL33R, IL18R1, CLDN2, TGIF2LY, UBXN6, CDY1, DNAJC6, HSCB, DEFB107B, TCTN1, UGT1A7, CRYGB, SERHL2, RP1L1, ARHGEF5, PIGG, ZNF721, OR5J2,
SETBP1, SLC11A1, FIP1L1, CLEC1B, SPDYE11, ARRDC2, SNX27, EXTL3, MIER3, PSMA7, NAGS, MTRES1, VN1R1, PKIG, HIGD1C, ARHGAP11A-SCG5, ERVV-2, NAE1, TLCD3B, PMPCB, GPR65, TCF7L2, DAPP1, ACSM4, ITIH1,
ADGRE5, SCG2, FHIP2B, AMPD2, RIMBP2, LRRC70, TXNRD1, XRCC5, OR4F17, DENND6A, ZC4H2, SPDL1, NME2, PLCH2, SLC2A11, MAPRE1, CEMIP2, C1D, RAB38, BCL2L14, CLNS1A, HOXD11, EIF2S3, SLC51B, GRIA2,
FUT5, RPS27A, ODF4, CREB1, ASB16, TMEM63A, OR4F6, RBM7, SEPTIN8, ZYG11A, TACC1, CANX, BANF1, TERF2, FASTKD3, ICAM2, GTF3C3, SLITRK1, SETD6, SPATS2L, KCNA4, TNFSF15, GNAS, ZNF581, ZNF580,
ZSCAN25, ZNF460, ZNF572, CLEC2L, NDUFAF1, FSD1L, NDUFS8, H6PD, CD36, PLAC8L1, UGT2B7, KANSL1, SF3B2, AMPD1, IDS, YEATS2, CAPNS1, BANP, SCN3A, PPM1N, PPP1R9B, PSEN2, RAB43, TOMM22, VWC2L,
GATD3, ZNG1E, FIBIN, PUS1, NUCB1, MPHOSPH9, TMIGD1, COX7A2L, MEF2B, RFXANK, BORCS8-MEF2B, PNPLA7, TRIM26, PIGB, LRRC19, MAPK8IP3, CCDC200, TMLHE, DNAJC19, ZNF157, RPL26L1, DNAH14, UTY, ZC3H12B, SLC39A10,
SUGCT, CTSC, SMIM40, PPP1R42, SPEM3, UBOX5, TTI2, SPAG4, CEBPZOS, KLK13, PDCD2L, ST3GAL6, FAM110A, RBM17, RAB27B, NXF2B, STK32C, PCOLCE, TNFRSF10A, CLEC4G, VIT, CGNL1, HDAC8, IRGC, NFX1,
LGALSL, SHC1, SAGE1, RGS8, AP1M1, SLC23A1, WDR5, ITPR3, BBS1, SPHK1, CCDC13, RDH12, SLC39A3, FAM217A, RPS21, EPAS1, CRACD, ZDHHC5, RCCD1, SENP2, CAPRIN2, LDHA, MRPL4, B4GALNT2, MAP2K5-DT,
VPS72, SRGAP1, SSR3, FLG2, LIMK1, ARF6, OR2H1, ATCAY, PHF8, GALNTL5, IFIT5, ZNF575, CHST12, CFLAR, ZNF852, CLEC18B, DNM1L, NUDT19, NIT2, DYNC2I2, MS4A12, ZNF554, MRPL13, TP53BP1, LYZ,
ADAMTS6, IRF1, POLI, COPS5, L1TD1, COQ8B, AMHR2, CERK, OR2L13, MORN3, NFIA, MSR1, RPS21-DT, CCDC18, LRRN3, DUS2, LACRT, OR8U1, VRK1, RBMS2, TMEM209, ZIM3, RNF212B, DIS3L, MAGOHB,
MYCT1, PARG, SCYGR10, STK11IP, PCDHB2, ZIC1, HLA-DRA, PDPK1, CLDN23, SH2D3C, TAF3, SMAD4, OR2G6, PCDHGA1, DEUP1, ENDOG, FCER1G, MAP3K7, SPICE1, PRICKLE3, GGTLC1, DIS3L2, NUMB, TTBK1, NCR3,
KRT25, CLPTM1, WDR89, OBI1, SPATA12, TUT1, TMEM39B, AZIN1, KIF6, MAJIN, REPS2, PLAUR, PAK1IP1, CD180, PPARD, SLC26A11, LRRC27, ATP6V0D1, ARHGAP9, MISP3, CCDC63, CCDC181, GDI2, SPATA21, LAP3,
BPNT1, CGN, SLAMF7, OR12D1, SPDYE17, SPDYE12, AKNA, CLEC1A, MRO, ABCA10, DSCAM, PMEL, EYS, MICA, GTF2A1, OR13A1, TAF5, COX5A, SLC18A1, A4GNT, CDH15, SLC5A4, PHYH, RNF207, PCDHB5,
MRPL47, NDUFB5, ACSM1, CD40LG, FCSK, NUP42, KCNN1, HTR1E, OR5C1, TTF1, PIF1, ARHGEF10L, TLR1, MED31, ZNF891, PEBP1, VSIG10, BLK, MGST1, GORAB, WSCD2, WDR88, METAP1, MAPK7, LOC107985101,
LIPT2, POLD3, SGSM3, AFF3, ZNF302, SCGB2B2, STAP1, ZNF695, TEKTL1, JAK1, GAS2L1, CA5A, SPATA31E1, CST9L, MICAL2, ASS1, SOCS5, BCL11B, CCDC197, METTL2B, SLC7A9, OR1K1, SH3BP5, HOXC4, ZNF383,
HTR3A, GDNF, SGCA, OR5BS1, PRR15, ALDH2, RBP7, TMEM98, INSIG2, MIPOL1, SEC14L6, PRR13, PLBD2, MPLKIP, ATG4D, PARP10, NUS1, PCDHA6, GPRC5C, MARCHF7, ALDH16A1, FAM246B, SPATA31A3, MSX2, JAM2,
EXOSC3, TAX1BP1, OR11A1, TMEM52B, TMPRSS11A, GALP, NLE1, GABRR3, COMMD3, PRAMEF26, MCTS2, GPR15, AACS, AMTN, TRDN, OR2C1, PI4K2A, TNXB, CYP2C8, PRAMEF11, GFI1B, HTR3E, ASMT, HVCN1, ABCA9,
PIGL, CR2, ACP3, OR10H1, CASP9, SEC14L3, CHD9NB, MOSPD3, MCM5, MEAK7, RLIG1, UPK3BL1, MUC15, NCF1, PCNX4, ABCG2, MAGEB16, ZNF221, MAP1LC3C, DMRTB1, CCR2, F5, ZNF619, TRIM40, RABEPK,
NUMA1, MIS18BP1, UGT2B10, PRAMEF4, PLIN2, PLK3, MRPS17, RPP40, FER, OR7C2, BRS3, WDR13, COL5A2, CORO7-PAM16, CRTAM, PPP2CB, NPIPB12, HCAR2, EPG5, OR2L2, ZNF774, ARMS2, NUGGC, OR7G2, NSG1,
ZNF10, CLPP, ZNF676, PKN2, PRR27, NUP50, TARM1, COL26A1, WFDC13, RBM42, ABI3BP, AKR1A1, VGLL1, ZBTB32, ZW10, PPP4R4, IDI2, DYDC1, RUVBL1, PKD1L2, H2BC14, ZNF700, CEBPG, ZNF267, CCDC97,
IKBKG, CHMP6, FOLH1, LGALS12, SSX4, FGD6, ZCCHC3, ALPK1, ACP7, CHRAC1, H2AC14, NME1, ZNF98, GNA15, USP14, FAM221B, TECRL, TMPRSS3, SNRNP35, SLFN13, CST8, DBR1, APOBEC3F, NLRP6, SYT17,
PIWIL3, RAB37, REP15, RGS1, SEPTIN14, SMPDL3B, COMMD3-BMI1, METTL22, ZSCAN9, KLF6, CDK12, NEUROD6, SLCO1C1, ZNF791, IL17C, TAF12, SLC17A4, STOX1, FASLG, CDPF1, TMEM156, RIPOR2, ANAPC16, BPIFC, TATDN3,
FXN, DEFB108B, ZNF597, TBKBP1, PSMF1, OR5F1, EVI2B, CLK4, IGSF1, ADH7, MEPCE, COPS3, PPIAL4C, ASB11, PTP4A1, APBA3, OR2L5, TRIM64C, KLRC2, BIRC3, KRTAP20-2, HSD17B3, CNOT2, FFAR2, DIO2,
DRC2, EFCAB9, BRIP1, ZNF354A, TRIM60, SLCO1B3-SLCO1B7, MLLT10, SLC22A8, SPMIP7, FGA, RGPD8, GARS1, PCDHGA5, GPX4, REXO5, OR4C6, TSPAN3, FEZ2, PFDN4, EDDM3A, RAB27A, PIGBOS1, AGR3, SLC26A7, ZYG11B,
NICN1, OR4K2, GALNT3, SCAND3, UNC45A, CBLL1, KASH5, RAB33B, TFF2, ZNF620, CLASP1, M6PR, TMPRSS11D, RYBP, BICRAL, YIPF6, TLR6, SCGB1D4, MAGED2, SUPT6H, ZNF521, ACMSD, BNIP1, ABCC11, UBA52,
NAA25, CLIC4, PLEKHJ1, ERAP2, MX1, NIP7, ZFYVE1, KCTD18, ENOX2, PSKH2, MSH6, ROS1, UTS2, FAT4, CYLC1, KIR3DL3, HACD1, DAAM2, KRTAP9-1, LEUTX, CDC34, MYCBPAP, ODAM, OR51E1, TYMS,
ACE2, TMEM222, FCGRT, RB1, ST3GAL4, FAM177A1, STX10, COA4, PAAF1, OR4E1, RPSA, OSMR, MKRN2OS, CD300LD, UFC1, SCAMP4, SCGB3A2, YIPF4, KIZ, RAB5IF, EIF4H, PGLS, IFT74, FRAT1, CIRBP,
CWF19L1, GZMM, G6PC3, MZT1, C1QB, KLK14, CLEC4C, DRICH1, FZR1, MRNIP, MCAT, USP7, LEPROTL1, GIPC3, DPRX, SIL1, OR4B1, OR1R1, FCRL5, COPG1, ALG10B, AHCY, MAP2K1, TIPIN, OR2T6,
SYCP2L, NCAM1, HEPACAM2, FAM229B, ABCB1, IFNL1, OR4D9, MAB21L2, OR10AG1, ZSCAN16, MAP1B, SMN2, SMN1, NBDY, ZBED6, ZC3H11A, REG4, ACOT12, PARD3, KANSL1L, CTNNA3, VAMP5, ZNF169, COIL, CENPS-CORT,
ZBED11, CD200R1, LILRB1, TMPRSS11F, OR5K1, TTC17, RERG, NPIPB11, PGLYRP2, RNLS, MYH14, TRIM43, DNAJC15, HSPA4L, IFITM2, BARHL1, CDC42SE1, TENT2, ERICH2, CDKN3, ZNF225, NFILZ, MCM4, SCML1, SEC14L4,
ZNF217, CSGALNACT2, DDX19A, ARMCX5, GADD45G, PRAMEF6, COQ10A, NAA60, FPGT-TNNI3K, PCYOX1, SSR1, ANGPTL1, CEP20, SHROOM3, EID1, ZNF705B, CP, ACBD7, TMT1A, HLA-A, EXOC1, HMSD, ZNF618, CYTH2, MAST3,
ZNF706, HTR1F, NCOA7, TNFSF18, IL9, CHMP2B, VSIG2, FGF12, CDK1, DDX25, PUS3, DCAF11, BMPR1A, ARRB2, UGT3A2, DDI2, RBL2, PPP3R1, WWTR1, MAGEB18, PLEKHA5, SYCE2, DGLUCY, ERMN, GTF2H3,
EIF2B1, FPR3, MED6, FKBP4, SERPINA6, TARDBP, ZNF222, LDB2, SULF1, ARCN1, NDRG1, FABP4, NCKAP1L, PLEKHF2, OR5D18, EPC1, GMPR, MDN1, OCLN, CTAGE8, MUSK, PAFAH1B2, PAN3, CD1E, PARK7,
KRTAP19-3, OR14A16, PCDHA5, ALDH9A1, FAM135A, TAAR2, GPC3, RNASE10, GSTM4, LRRC74A, ANGEL1, SCFD1, ZNF224, GNPTAB, CD101, BCLAF3, WWP2, ADAT3, ZNF680, ZNF324B, EIF1AD, ST6GALNAC1, ITPA, SMIM42, TEX14,
IGBP1C, MS4A3, ZNF562, ETS1, SPACA6, VDAC3, UTP20, CLDN20, HOXB8, E2F6, IL6ST, ICE1, ACSM5, SEPSECS, RNF7, BRK1, TMC1, PRDM7, PYDC1, PCNA, OIT3, SLC25A45, MYLK4, KIAA0232, NMUR2,
ZNF713, PLA2G4C, TRAF1, OR5V1, TMIGD2, RNF4, CYP27A1, UTP11, PRSS21, MED20, PTX3, SLC35G1, KLHL6, PTPMT1, CEACAM21, NPM1, TNFRSF13B, TARP, GPR45, ADAMTSL1, SMIM9, VIL1, ALG9, FBXL5, ZNF3,
PXDNL, MYADML2, DNAJC16, UQCRB, TMEM165, TRMT9B, AS3MT, SLC29A1, TSG101, GABPB2, TMPRSS4, SMARCD1, TMEM202, NSRP1, NCKAP5, PRKDC, PDP2, PARN, IYD, SERPINI2, RNF138, TSHB, P2RX3, FAM246C, PIAS2,
ATXN1L, RPL5, MSANTD3, RAC2, HCAR3, ARGFX, EIF2S3B, ZNF254, KIAA0408, CARHSP1, PCDHA7, WNT8A, CCM2, PIK3R4, GABRA6, LAIR2, NKTR, SEC61A2, OR6C3, ATL1, SYT1, SLC38A1, CMC2, ZNF585A, GJA9,
ZNF101, GNB2, CCNB3, CEP89, OMD, NCK1, CASS4, ASB15, IMPG1, SUZ12, GMNC, FPR1, CHMP7, PCDHB14, SPANXA2, OVCH2, ZNF682, TMEM191C, PKP1, SLF1, TM9SF4, CD68, FRMPD2, SNU13, ADAMTS12,
NKAPL, DUSP14, BICC1, NOP56, MLPH, PARP1, SNAPC2, SGK3, EFCAB13, RPL23A, RAB34, FBXO40, TNK2, ABLIM3, TGIF2LX, MRPL37, OR1L1, CPHXL2, ETNK1, GTF2H4, MPZ, TGIF2, DBNDD2, U2AF2, RACK1,
GPRC5A, PLIN4, CPLX2, LAMB1, VPS41, NLRP13, ARTN, DGAT2, RGS21, CDH10, ZNF395, TMEM214, TSLIG3C, GMNN, MYOCOS, EIF1AY, RNASEH2A, GIMAP8, MYRIP, CD4, MAPRE2, CYP4Z1, CAMKK1, RPS15, ANKUB1,
EVI5, CDC42BPA, TAF8, CCND3, SLFN12L, TNIP3, STOML3, STAMBPL1, RAB19, DDX55, OLFML2A, HSPBAP1, TMEM278, CLASP2, TRH, ARL11, CTSS, PTPRD, ANKRD45, ZNF586, HAO1, CCDC169-SOHLH2, RPGRIP1, RFX2, SMARCA5,
PCDHA9, SLC25A26, SPAG1, KCTD6, CFHR5, LRRC71, PLN, PRL, CLN5, TAB1, GCNT3, HMBS, MAP2K5, FBXL12, TOPORS, DGCR8, GCHFR, NQO2, CACNA1D, THRA, UBTFL1, GTF2H5, SERAC1, DEFB103A, FAABTP,
ULBP2, ZNF507, NDUFA11, SLITRK4, DHX16, RAD51C, SV2B, KPNA7, SCP2D1, CCSER2, GSTK1, WTAP, OR11H4, NIF3L1, CHRNB3, TRIB3, CABLES1, ALDH4A1, GUCY2C, KLK10, CNTN5, ARMH3, CLBA1, ARL4D, PPARGC1B,
ECSIT, SAMD13, HRH4, CLASRP, PLIN1, CA7, SNAPC1, LRRC31, SLC2A3, AARSD1, GID8, TMIGD3, NR1I3, BMP3, CD37, SPTLC1, SLC6A4, P2RY10, TRIP4, PCLAF, MRE11, SPESP1, ZNF765, SPNS1, RNF114,
OR10J1, IFNA10, OR8J3, PCDHB9, SLC16A9, YAP1, GLYAT, PRPF3, HLA-DQA2, NME4, RAB21, TINAG, ELAVL2, LDLRAD4, MCMBP, CATSPERB, FCAR, EXD1, PYDC5, NT5C1B-RDH14, LRRC72, CCNB1, PAX5, KRT40, SLC9A9,
SPO11, NLRP2, CHD9, OR1A1, CEP15, RAB26, ZNF136, OPN3, IFT172, BASP1, FAM153A, RPL3L, KIF14, BMP5, SNX31, NPIPB6, POLR3H, VN1R5, CYP7A1, FBXL22, GPR149, FKBP1C, INPP1, WASL-DT, SP8,
MDFI, BAG3, ZFX, DENND1C, OR5M1, SETDB1, COL6A5, ASIC5, CLDN34, COL17A1, TP63, VASP, SLC9A1, PSMB6, CNDP2, PCDHA2, VTA1, NHERF1, TAL2, CNTN6, PABPC3, SELENOP, CXXC4, PCDHA1, VHL,
OR2A14, MYOM2, PGBD1, KPNA2, PNKD, MALRD1, F9, OR5L1, RBMXL2, GPM6A, KCNJ2, OTOGL, CARD8, KRTAP20-3, TERF1, PLOD1, LY6E, CHGA, IQGAP2, C1QTNF3, HDAC2, PFKFB2, MON1A, ADCK1, ZNF517,
PM20D1, LANCL1, ZNF484, ITGA10, PLA2G4A, NUSAP1, KLRF1, OR4K14, IQCE, OR6C6, SPRYD3, PI4KB, UGT2A1, DEFA6, RFLNB, RAD51B, ARL13A, MYG1, CLDN10, UGT2B28, HTR3C, SRSF3, PDE4DIP, IQCF3, ZNF709,
HEXD, LYZL2, CSTA, TNKS2, CYLC2, CC2D1A, KRTAP20-4, ZNF397, CEP250, GDF5, SMIM33, DNTT, MFSD11, NCAPH, WDR19, SMIM44, PCDHB15, BTLA, DSPP, MAPK1IP1L, TBP, SETX, MEF2C, ZNF324, FAM9B,
CCZ1B, PRPSAP2, XPNPEP3, FAM114A2, MFAP3, SMR3A, STK35, RBM10, PROX1, G6PC2, IBSP, SPOCK2, TKTL1, PCDHGB1, CLEC3B, DCAF7, PCDHGA3, ACTC1, ZNF684, OCM2, IFI16, NPEPPS, SPATA46, GPR62, GLO1,
ADAP2, TEFM, OR4S2, SLC15A5, RBM8A, COL15A1, ATAT1, POLR1B, FGF16, SEMA3E, RRAS, RRP12, PGAM4, METTL2A, NPL, TUBA3E, SH2B2, RBSN, LYG1, HABP2, SGCD, RNF41, MTAP, MEOX1, DEFB112,
VPS54, SLC37A3, DPM3, ANTXRL, TUBA3C, ZNF311, HAPSTR1, IFT46, EML1, DPY19L4, UBL5, MRLN, TNS4, HBB, PSMB3, PCGF2, POU6F2, CYP11A1, MEIOSIN, WAC, ANKRD40, CBR4, PDE4D, ZKSCAN8, CRACR2A,
ZNF783, PPP2R3B, FUNDC2, REEP3, ZNF664, CDH11, BCHE, SAMD1, DCAF10, SLC38A11, DEPDC1B, CRTC1, IER2, GOLGA1, GOT1L1, OR1F1, SLC25A17, MEX3C, HERC6, IFNA7, ORAI2, DEDD2, STXBP1, CDCA4, PDHA2,
ZMYND11, BOC, NUP155, RBBP6, RPL21, MIOS, NFKB2, CELA2A, LRRC30, VPS25, ACTG2, BARHL2, KCTD3, LMO3, CDS2, RHOJ, ZNF705A, IDO2, GEMIN2, SCNN1D, BYSL, CCDC159, PRMT6, ATP6V1E1, XCL2,
PARP11, TGFBR3, SEC23IP, INTS8, TOM1L1, ECM2, ASF1A, OR6C70, OR4K17, EXO5, TSPAN1, GLRX5, ACCSL, PSMD1, NDUFS3, TFAP2B, AP1AR, TM4SF18, OR13C8, ZNF30, CSN1S1, BCS1L, SEC23A, ADARB1, ABCA6,
MED12, GPR171, LETMD1, PIK3CA, FAM25G, PSMA8, SAMSN1, DLGAP3, DTX2, TMED6, OTOP3, PMM1, CSNK1A1, SLC39A9, MILR1, EIF3B, ZBTB22, ZNF813, SLC35A3, RPLP2, EVI2A, ACY1, ZNF582, PROM1, ZNF723,
KLRK1, CELF2, PRR20E, SHLD1, CAMSAP3, WEE1, ACCS, OR4C13, CUL4A, EPX, SET, ZNF549, OR13F1, GRXCR2, TPCN1, DRC10, ACOT4, NPIPB9, FANCM, ACTN4, ARMCX5-GPRASP2, ERH, ATG5, CASP8, KMO,
DGKB, CATIP, FAM47B, OR56B2, APOBEC3B, SOCS4, APEX1, TBX3, C1GALT1C1, ZNF492, ETV1, OR2M3, PLEKHS1, GPR87, ASB14, IFI27L2, ADAMTS19, TRIM69, UGT2A3, CDH18, DDX24, IFI27L1, FAM151A, RLF, UTP14A,
RETREG2, VEGFD, LRP12, EPB41L1, SEMA6A, GALNTL6, EIF3F, LDHD, LIPM, ZNF561, PTCD1, ATP5MF, ATP5MF-PTCD1, SPATA31C1, SLC18B1, NENF, PPIH, CDC14A, BTAF1, TCEAL6, FMC1-LUC7L2, BZW2, ENTHD1, SPATS1, ALPK3,
CIITA, AHRR, CLIC2, PLPP6, TMPRSS11B, CMKLR1, ATP11C, OSBP2, THNSL2, NOPCHAP1, RAB36, XRCC4, TMEM167A, NPIPB7, MARS2, SNX11, DIRAS3, TLR9, IHO1, RPSA2, CD48, GPT2, PATE4, JMJD7, JMJD7-PLA2G4B,
MGME1, IQGAP1, ZFHX4, DNAAF4, B4GALT4, GIMAP6, LCA5, PDSS2, RRM2, QPRT, OR11H7, MSANTD3-TMEFF1, P2RY12, ZBTB3, URGCP-MRPS24, TCEAL1, OTP, GALNT6, ZNF347, PFN4, CCT2, ATP13A3, PDLIM5, SMAD7, ERMP1,
TOX4, RPL14, AGPAT4, SCN2A, TRMU, OR56B1, GLRX2, SCARB1, NUDT4, SYT4, IDNK, FXR1, SERINC1, MKRN3, FABP12, OR10G8, ERBIN, VNN2, TXK, SMTN, TMEM123, RGL4, ABTB3, VDAC2, RGS18,
SPATA7, SRRM5, TUBGCP5, NCOA1, SST, TIMD4, FKBP9, MMS22L, COPS2, LAMB4, MINDY4B, SOD1, SLC9A3, OR4D10, GPR34, LURAP1L, OTC, RPGR, CAPSL, ZNF275, RPS27, ITFG2, ASCC1, TAOK1, OR11H1,
OR6Y1, RCBTB1, TRIM24, DGUOK, TMEM244, ABCC12, POU4F1, HSD3B2, OR5I1, OPN5, METTL13, PCDHA4, FEM1C, ST18, OR51T1, DEFB105A, APBB1IP, OR5T3, NXPE1, MMP1, SLC25A15, TLR8, THSD4, TAAR1, OR6C68,
ECH1, ELOF1, ACP4, AKNAD1, CLCC1, UBE2V1, SRPRB, YKT6, ABHD13, ORM1, CFC1, ADGRL1, CTNND1, BTBD18, ZNF627, MRPL44, MBD3L2B, ZFP36, TSPAN9, PTGDR2, SLC44A5, SDHAF1, NPM2, SLC25A53, PJA2,
SEC24B, KCNV2, ADIPOR2, SENP5, LCE3C, OR2K2, GFPT2, A2M, SLC25A18, APOLD1, ECM1, MBNL2, IFNA16, SRARP, AKAP14, RPP30, F7, TRIM58, SYNE2, PEX11G, CACNB3, DEFB131B, NFKBIZ, EIF3C, EMC4,
MARK1, TRIM2, PRSS51, OR7A5, PPP4C, IL22RA2, ABCF1, ALDOB, HTN1, ZNF500, CPA2, KRTAP19-4, SPINK1, DTD1, RPL11, CNOT6, CAPN1, RALYL, ARHGAP8, CUTC, DEFB131A, PP2D1, PI4K2B, DDIT3, NMUR1,
INPP4A, ST6GALNAC6, SLC16A4, GLTPD2, TAF11L11, KRTAP3-2, DNAJB13, EPN2, UBL4B, GAPDHS, SERPINB10, ZNF623, MED25, AGL, NME9, FBXO27, ARHGEF18, RSBN1L, RAB7A, CRYGA, SENP6, P2RY13, PCDHA3, TOR1AIP1, TBC1D25,
MYRFL, ATP5PB, BRSK1, PRIM2, CAVIN4, BICRA, GAPT, CFAP68, OCEL1, MRPS5, TAS2R20, SERF1A, SERF1B, OR5T2, EQTN, AP4S1, IFNA6, CDC42SE2, OR5D3, CALCOCO2, SNX8, LRFN3, GPAA1, NOP53, TMEM88,
RBMXL3, SLC1A3, PCDHA10, TAF2, TM4SF20, COPS6, FAR2, LRRK2, SERTAD4, NMBR, CDADC1, ZNF718, IZUMO2, AIF1L, MECP2, GREM1, TRMT44, OR8K5, GABRG1, GIMAP5, SPANXB1, AHNAK, FKBP3, EP300, SLC25A38,
WASHC3, OR2T11, ITLN1, PRPS1L1, OR7A10, MBLAC1, FSHB, MAP2K6, PRPF18, NIPSNAP3A, RANBP17, SLC52A1, OR52N5, OR2T35, CARD6, PSMB1, GBA3, HENMT1, MMACHC, PLAAT3, ALPG, POU5F1B, PTPRC, DDI1, C1QBP,
OR4F29, OR4F21, OR4F16, EPCAM, HEATR1, MOCS2, ANO3, IL17F, TRHR, ARHGEF26, DEFB116, PIKFYVE, ZNF800, ZNF608, HLA-E, ZNF331, TCTN2, OR8H2, GNAT3, LHFPL7, RND3, SHOC1, NUP107, CCDC190, BEST3,
ACOT13, TDP2, SCGB2A1, RPAP2, CALM1, FSAF1, OR5L2, RUFY1, NBPF3, NIPAL1, PCDHA8, HACD3, KRTAP22-2, SEM1, CROCC, DNAJC1, GZMK, SUMO4, SMKR1, TUBD1, PIGU, MST1R, KIF2A, CRTAP, CCDC88B,
RNASEH2B, DYDC2, REG1A, MRPL30, PCDHGA10, SEMA3A, ATP6V1G3, UTRN, MYL2, PLA2G1B, TGM7, ANXA2, TMEM39A, POMC, UEVLD, MISFA, PRRX1, VAV1, PTRH2, ADAMTS15, DROSHA, SGPP2, RRP1B, CECR2, UBE2U,
ZNF268, OR6C1, BMPER, SORT1, CCAR1, IAPP, ECT2, CNTNAP3, BFAR, MS4A4E, OR4L1, TRNT1, PTK2, SSB, EEF1B2, NDUFS1, PROC, CD200, RHBDL2, KRTAP21-3, CALHM5, SCNN1G, RRAS2, TTLL10, RSL24D1,
WDR74, DUT, NR1I2, ZSCAN26, IL5RA, PACRG, FBXL2, MYH16, ZNF596, MYL4, GUCY2D, NSF, GTSF1, GARIN6, RAB11A, LARP7, COMMD5, FAAP24, CFAP77, POLR1A, NCAN, SPATA31A7, SRRM1, PM20D2, RGMB,
OR10A2, MTPAP, UNC45B, TXNDC8, DEFB126, ALDH1L1, AFF1, MLH3, FAM47C, ZNF546, FNDC7, STX8, CFAP52, STT3A, VPS8, CPLX4, STARD3NL, SPECC1, IPO11, OTOA, BEND2, TNIP1, TMEM14C, SNX12, PCSK2,
ZNG1F, OSGEPL1, H2AL3, PCDHB4, KRTAP2-2, MCM8, AIMP1, STEAP1, CHD3, PNLIPRP3, ERGIC2, NYAP2, DEFB113, NAB1, GPR150, TRIM16, SLC35G5, KRTAP22-1, ATP6AP1, PIK3C2G, TAS2R42, NR2F1, MAGEA9, MED13, KRT23,
SERPINA9, SSBP1, OTUD1, SOSTDC1, TRPS1, ZBTB35, PLSCR5, EFCAB3, MED9, COL28A1, DMAC2, CDX2, GYPE, HAUS5, SMIM5, TNRC6B, OR51L1, GSDMC, CMAS, NLK, CRISP1, DCLRE1B, HNRNPH1, DLGAP5, HSPB8,
OR2C3, HEPN1, CD226, TSPAN19, CYP4F8, NHSL2, EXOC4, PLCB1, ERCC2, CT83, CEP44, TRO, CSTL1, RPH3A, LMO7, A2ML1, TIMM44, G3BP1, SCAMP2, OR9H1, DCAF8, DMAP1, CUL4B, COL19A1, PRADC1,
EFHC2, MYH10, PLXNA4, DNAJB1, DCN, P2RX2, CISD3, MPHOSPH8, GPD1L, ADAMDEC1, BORCS7, HLF, CETN3, PKIB, SMR3B, CATSPERT, EHF, AGMO, SLC31A2, TMEM220, IL22, NDUFC2-KCTD14, ECD, FBXO9, RPS5,
ATP23, NTNG2, XIRP2, SPATA9, PCDHB6, GFAP, LPL, CNTNAP1, ABCA12, IQCJ, TTR, ATOH1, ERG28, XRCC1, OR5B17, CCIN, RWDD2B, DEFB127, IBA57, RPL30, ILKAP, TMEM212, AQP10, IL4, MYF6,
KCNN4, JADE3, CXCR1, RLN3, NCLN, MYADM, LSM12, PTPN22, RPGRIP1L, FICD, LIPI, PSMA6, GADD45GIP1, ZNF208, ZNF92, CNNM1, IFNA14, TLCD5, SORD, FAM240A, HTN3, TERB2, PHYHD1, BMX, MATN2

Link: https://ncbi.nlm.nih.gov/gene/2304
